# Extracellular Matrix Degradation in Skin Aging

Organism: Homo sapiens
Source: Enrichr library Elsevier Pathway Collection
Set type: genes taking part in a curated pathway
Resource: http://www.transgene.ru/disease-pathways/

Genes (10):
COL17A1, FN1, COL3A1, ELN, COL7A1, MMP1, MMP9, MMP2, DAG1, CD44
